Rana arvalis: curated Gene Ontology annotations
Source: UniProt-GOA
Evidence codes: EXP inferred from experiment; IDA direct assay

extracellular region (cellular component, GO:0005576)
- P86159 (Brevinin-1AVa): located in, IDA PMID:35820801; located in, EXP PMID:18280749; located in, EXP PMID:19308951
- P86158 (Melittin-related peptide FQ-22-1): located in, IDA PMID:35820801; located in, EXP PMID:19308951
- C0HM56 (Brevinin 2AV): located in, IDA PMID:35820801
- C0HM59 (Temporin-AVa): located in, IDA PMID:35820801
- P86160 (Brevinin-1AVb): located in, IDA PMID:35820801; located in, EXP PMID:18280749; located in, EXP PMID:19308951
- C0HM57 (Melittin-related peptide AK-23-1): located in, IDA PMID:35820801
- C0HM58 (Temporin-AV): located in, IDA PMID:35820801
- P86162 (Ranatuerin-2AVb): located in, IDA PMID:35820801; located in, EXP PMID:19308951
- P86161 (Ranatuerin-2AVa): located in, IDA PMID:35820801; located in, EXP PMID:19308951
